C1QTNF3 (Homo sapiens): relations recorded in MSigDB transcription factor motif sets

C1QTNF3 has its expression controlled by ATP12A; FOXF2; FOXI1; FOXJ1; FOXO1; FOXO4; FOXQ1; NF1; RORA; ZHX2.